Organism: Caenorhabditis elegans
Source: WormBase anatomy annotations

Genes expressed here (7):
- attf-4 (AT hook-containing protein attf-4): WBPaper00040986
- egl-18 (Putative transcription factor egl-18): WBPaper00004833
- elt-6 (Transcription factor elt-6): WBPaper00004833
- hcp-3 (Histone H3-like centromeric protein hcp-3): uncertain, WBPaper00005281
- hlh-34 (Helix-loop-helix 34): WBPaper00061914
- nhr-2 (Nuclear hormone receptor family member nhr-2): uncertain, WBPaper00002779
- sup-37 (C2H2-type domain-containing protein): WBPaper00040986

Structure: ABalapaaap
embryonic cell
Identifier: WBbt:0006493
Parent terms: is a embryonic cell
